Gene list: PMC3109603__F7
Species: Homo sapiens
Database: Harmonizome dataset PFOCR Pathway Figure Associations 2023
Description: Comparative pathway networks of cyclic genes in mouse, chicken and zebrafish (Pathway Figure Optical Character Recognition, )
Study: PMC3109603
Link: https://pfocr.wikipathways.org/figures/PMC3109603__F7.html
Set type: pathway

Genes (16):
- AXIN2 (axin 2)
- DACT1 (dishevelled binding antagonist of beta catenin 1)
- DKK1 (dickkopf Wnt signaling pathway inhibitor 1)
- DUSP1 (dual specificity phosphatase 1)
- DUSP2 (dual specificity phosphatase 2)
- DUSP6 (dual specificity phosphatase 6)
- HES1 (hes family bHLH transcription factor 1)
- HES5 (hes family bHLH transcription factor 5)
- HEY1 (hes related family bHLH transcription factor with YRPW motif 1)
- ID1 (inhibitor of DNA binding 1)
- MYC (MYC proto-oncogene, bHLH transcription factor)
- NKD1 (NKD inhibitor of Wnt signaling pathway 1)
- NRARP (NOTCH regulated ankyrin repeat protein)
- NUP37 (nucleoporin 37)
- SP5 (Sp5 transcription factor)
- TNFRSF19 (TNF receptor superfamily member 19)
